Gene set: Paracoccidioidomycosis
Species: Homo sapiens
Database: Harmonizome dataset DisGeNET Gene-Disease Associations
Description: A primary systemic mycosis that results_in systemic fungal infection located_in mucosa, located_in lymph nodes, located_in bone, located_in skin or located_in lungs, has_material_basis_in Paracoccidioides brasiliensis. (Human Disease Ontology, DOID_12662)
Link: https://www.disgenet.org/browser/0/1/0/C0030409
Set type: disease
Association: gene-disease associations curated from genetic association studies
Measurement: genetic association by data aggregation from genome-wide association and other genetic association studies

Genes (49):
- APOA2 (apolipoprotein A2)
- CD209 (CD209 molecule)
- CD28 (CD28 molecule)
- CD40LG (CD40 ligand)
- CHRM3 (cholinergic receptor muscarinic 3)
- CHST3 (carbohydrate sulfotransferase 3)
- CLEC7A (C-type lectin domain containing 7A)
- CTLA4 (cytotoxic T-lymphocyte associated protein 4)
- EXOSC3 (exosome component 3)
- FCGR2A (Fc gamma receptor IIa)
- G6PD (glucose-6-phosphate dehydrogenase)
- GPI (glucose-6-phosphate isomerase)
- GSR (glutathione-disulfide reductase)
- HLA-DRB1 (major histocompatibility complex, class II, DR beta 1)
- HSPA14 (heat shock protein family A (Hsp70) member 14)
- HSPD1 (heat shock protein family D (Hsp60) member 1)
- ICAM1 (intercellular adhesion molecule 1)
- IFNG (interferon gamma)
- IL10 (interleukin 10)
- IL12B (interleukin 12B)
- IL12RB1 (interleukin 12 receptor subunit beta 1)
- IL17A (interleukin 17A)
- IL23A (interleukin 23 subunit alpha)
- IL23R (interleukin 23 receptor)
- IL33 (interleukin 33)
- IL37 (interleukin 37)
- IL4 (interleukin 4)
- LGALS3 (galectin 3)
- NLN (neurolysin)
- NLRP3 (NLR family pyrin domain containing 3)
- NOS2 (nitric oxide synthase 2)
- NOTCH1 (notch receptor 1)
- OPN4 (opsin 4)
- OPRM1 (opioid receptor mu 1)
- PYCARD (PYD and CARD domain containing)
- RBM45 (RNA binding motif protein 45)
- S100A10 (S100 calcium binding protein A10)
- SFTPD (surfactant protein D)
- STAT3 (signal transducer and activator of transcription 3)
- STAT4 (signal transducer and activator of transcription 4)
- STS (steroid sulfatase)
- TLR3 (toll like receptor 3)
- TLR5 (toll like receptor 5)
- TNF (tumor necrosis factor)
- TPI1 (triosephosphate isomerase 1)
- TSPO (translocator protein)
- TUBA1B (tubulin alpha 1b)
- VDR (vitamin D receptor)
- YTHDF1 (YTH N6-methyladenosine RNA binding protein F1)
